Disease: oculocutaneous albinism type VI
Species: Mus musculus
Database: Alliance of Genome Resources disease annotations
Description: An oculocutaneous albinism that has material basis in an autosomal recessive null mutation of the SLC24A5 gene on chromosome 15q21.1.
Identifier: DOID:0080614
Synonyms: OCA6; oculocutaneous albinism-6; OCULOCUTANEOUS ALBINISM TYPE 6; SLC24A5-RELATED CONDITION; SLC24A5-RELATED DISORDERS
Parent terms: is a Nonsyndromic Oculocutaneous Albinism
Evidence codes: IEA electronic annotation

Associated genes (1):
- Slc24a5 (solute carrier family 24, member 5): implicated via orthology, IEA based on SLC24A5 (Hsa)
